Organism: Homo sapiens
Source: GenCC gene-disease validity submissions

Genes (1):
- RSRC1 (arginine and serine rich coiled-coil 1): moderate (autosomal recessive, Ambry Genetics); strong (autosomal recessive, Labcorp Genetics (formerly Invitae)) PMID:399829 PMID:28640246; strong (autosomal recessive, PanelApp Australia) PMID:28640246 PMID:29522154; definitive (autosomal recessive, G2P) PMID:28640246 PMID:29522154

Disease: intellectual developmental disorder, autosomal recessive 70
Identifier: MONDO:0032729
